# Kdm5d (lysine demethylase 5D)

Organism: Mus musculus
Source: RegNetwork

Targets (5):
- Ddx3y (DEAD box helicase 3, Y-linked)
- Ewsr1 (Ewing sarcoma breakpoint region 1)
- Nfe2 (nuclear factor, erythroid derived 2)
- Uty (ubiquitously transcribed tetratricopeptide repeat containing, Y-linked)
- Zbtb9 (zinc finger and BTB domain containing 9)
